Organism: Canis lupus familiaris
Source: Gene Ontology annotations
Aspect: biological process
Evidence codes: IBA biological aspect of ancestor; IEA electronic annotation

Genes annotated directly (3):
- SHANK3 (SH3 and multiple ankyrin repeat domains 3): involved in, IBA; IEA
- SHANK2 (SH3 and multiple ankyrin repeat domains 2): involved in, IBA
- SHANK1 (SH3 and multiple ankyrin repeat domains 1): involved in, IBA; IEA

Genes annotated directly: involved in, IEA (5):
LGMN CLSTN2 DRD2 BRSK1 RAPGEF3

Further genes annotated to more specific terms (9):
- ADCY3 (adenylate cyclase 3)
- CHRD (chordin)
- CHRNB2 (cholinergic receptor nicotinic beta 2 subunit)
- FOXB1 (forkhead box B1)
- NOG (noggin)
- PLN (phospholamban)
- SLC1A1 (solute carrier family 1 member 1)
- SYNPO (synaptopodin)
- TAFA2 (TAFA chemokine like family member 2)

GO term: associative learning
Learning by associating a stimulus (the cause) with a particular outcome (the effect).
Identifier: GO:0008306
Synonyms: classical conditioning; conditional learning; conditional response; Pavlovian conditioning
Parent terms: is a learning
Child terms with annotated genes: olfactory learning (1); visual learning (7); conditioned place preference (1)
